Set: ophthalmoplegia
Species: Homo sapiens
Database: Harmonizome dataset DISEASES Text-mining Gene-Disease Association Evidence Scores
Set type: disease
Association: gene-disease associations from automated text-mining of biomedical literature
Measurement: association by text-mining

Genes (124):
KIF21A, POLG, PHOX2A, TWNK, MYH2, RYR1, TYMP, MGME1, SLC25A4, MYH8, ATXN3, MYH3, MTRFR, MTRF1, MTRF1L, MTM1, SELENON, PITX1, ATXN7, PABPN1, PLEKHG4, NPC1, SLC19A3, DGUOK, POLG2,
HMGA2, NPTX2, MTMR14, COLQ, SACS, ATXN1, PODN, MYH6, SNTB2, BIN1, SPTBN2, RRM2B, SLC10A3, NDUFV1, DNM2, MC1R, NPC2, RAPSN, CST7, TKT, GDAP1, MUSK, UCN, OMG, MFN2,
ACTA1, FGF14, TK2, NUMB, ECEL1, SIL1, TTBK2, SLC9A7, CHN1, SALL4, ATXN10, FRMD7, BCS1L, MAG, PRKCG, FXN, MT-ATP8, ACHE, AMER1, PSENEN, PNMA2, TRDN, HES4, MRPL58, SLC9A6,
TRH, BEAN1, PNMA1, OPA3, CRAT, SDCBP, TNNT1, HCRT, PLEC, POMC, TPM2, EXO1, MBP, SURF1, THEM4, BMP2K, TTPA, CRABP2, GFER, DYNLT1, ACP3, TPM1, DPYSL5, PYGB, CASK,
PYGL, BTD, AMPH, GNRH1, OPA1, SLC25A16, PYGM, HSPA5, MPV17, TPM3, UGCG, SYP, AQP4, TFAM, GNE, INA, BCHE, CXCR5, HEXA, PTCH1, PSEN1, IFNB1, NF1, F3
